microRNA set: RP11-497H17.1
Species: Homo sapiens
Database: miEAA, NPInter mature

microRNAs (1):
hsa-miR-106a-3p
